Compounds and their targets, Probes & Drugs
Organism: Homo sapiens

PD242470: LTA4H (biochemical pActivity 5.55)
PD187207: LTA4H (biochemical pActivity 5.58)
PD181729: LTA4H (biochemical pActivity 5.61)
PD218910: LTA4H (biochemical pActivity 5.7)
PD241162: LTA4H (biochemical pActivity 5.75)
PD187227: LTA4H (biochemical pActivity 5.8)
PD187197: LTA4H (biochemical pActivity 5.96)
PD187179: LTA4H (biochemical pActivity 6.17)
PD241892: LTA4H (biochemical pActivity 6.25)
BATATASIN IV: LTA4H (biochemical pActivity 6.3); PNLIP (biochemical pActivity 4.86)
PD183243: LTA4H (biochemical pActivity 6.38)
PD178334: LTA4H (biochemical pActivity 6.47)
PD179249: LTA4H (biochemical pActivity 6.47)
ARM1: LTA4H (biochemical pActivity 6.48; cellular pActivity 6.62)
SA-6541: LTA4H (biochemical pActivity 6.57); ACE (biochemical pActivity 6.28)
PD187225: LTA4H (biochemical pActivity 6.68)
PD178259: LTA4H (biochemical pActivity 6.7)
PD222473: LTA4H (biochemical pActivity 6.71; cellular pActivity 8.46)
PD187217: LTA4H (biochemical pActivity 6.82)
PD005431: LTA4H (biochemical pActivity 6.9)
PD178247: LTA4H (biochemical pActivity 6.92)
PD178245: LTA4H (biochemical pActivity 6.93)
PD178352: LTA4H (biochemical pActivity 6.95)
PD241129: LTA4H (biochemical pActivity 7.02)
PD178246: LTA4H (biochemical pActivity 7.11)
PD178244: LTA4H (biochemical pActivity 7.12)
DG-051: LTA4H (biochemical pActivity 7.16)
PD180246: LTA4H (biochemical pActivity 7.18)
PD241744: LTA4H (biochemical pActivity 7.2)
PD179981: LTA4H (biochemical pActivity 7.23)
PD180247: LTA4H (biochemical pActivity 7.24)
PD187215: LTA4H (biochemical pActivity 7.34)
PD179250: LTA4H (biochemical pActivity 7.47)
PD187219: LTA4H (biochemical pActivity 7.51)
PD187221: LTA4H (biochemical pActivity 7.54)
PBPE (hydrochloride): LTA4H (biochemical pActivity 7.58)
PD187228: LTA4H (biochemical pActivity 7.64)
PD182334: LTA4H (biochemical pActivity 7.68)
N5-[4-Benzylphenyl]-L-glutamamide: LTA4H (biochemical pActivity 7.68)
N5-(4-Phenoxyphenyl)-L-glutamine: LTA4H (biochemical pActivity 7.72)
